Organism: Mus musculus
Source: Gene Ontology annotations
Aspect: biological process
Evidence codes: IBA biological aspect of ancestor; IDA direct assay; IEA electronic annotation; IMP mutant phenotype; ISO sequence orthology

Genes annotated directly (7):
- Msh6 (mutS homolog 6): acts upstream of or within, IMP PMID:10545954 | involved in, IEA; ISO
- Msh3 (mutS homolog 3): involved in, ISO
- Rtel1 (regulator of telomere elongation helicase 1): involved in, IDA (occurs in chromosome, telomeric region) PMID:22579284; IBA
- Blm (Bloom syndrome, RecQ like helicase): involved in, IEA; ISO
- Msh2 (mutS homolog 2): acts upstream of or within, IMP PMID:10545954; IMP PMID:7628020 | involved in, IEA; ISO
- Rad18 (RAD18 E3 ubiquitin protein ligase): acts upstream of or within, IMP PMID:12509447
- Lig3 (ligase III, DNA, ATP-dependent): acts upstream of or within, IMP PMID:16648486

Genes annotated directly: involved in, IBA (10):
H1f2 H1f1 H1f10 H1f5 H1f9 H1f0 H1f3 H1f6 H1f4 H1f8

Further genes annotated to more specific terms (40):
- Trp53bp1 (transformation related protein 53 binding protein 1)
- Smchd1 (SMC hinge domain containing 1)
- Shld1 (shieldin complex subunit 1)
- Foxp3 (forkhead box P3)
- Bcl6 (B cell leukemia/lymphoma 6)
- Fbh1 (F-box DNA helicase 1)
- Kat5 (K(lysine) acetyltransferase 5)
- Shld2 (shieldin complex subunit 2)
- Abl1 (Abl proto-oncogene 1, non-receptor tyrosine kinase)
- Prmt1 (protein arginine N-methyltransferase 1)
- Ndfip1 (Nedd4 family interacting protein 1)
- Atm (ataxia telangiectasia mutated)
- Kmt5a (lysine methyltransferase 5A)
- Pot1b (protection of telomeres 1B)
- Rif1 (replication timing regulatory factor 1)
- Klhl15 (kelch-like 15)
- Ankle1 (ankyrin repeat and LEM domain containing 1)
- Firrm
- Terf2ip (telomeric repeat binding factor 2, interacting protein)
- Mad2l2 (MAD2 mitotic arrest deficient-like 2)
- Radx (RPA1 related single stranded DNA binding protein, X-linked)
- Csnk2a1 (casein kinase 2, alpha 1 polypeptide)
- Plk1 (polo like kinase 1)
- Fignl1 (fidgetin-like 1)
- C1qbp (complement component 1, q subcomponent binding protein)
- Gfi1 (growth factor independent 1 transcription repressor)
- Parp3 (poly (ADP-ribose) polymerase family, member 3)
- Mlh1 (mutL homolog 1)
- Recql5 (RecQ protein-like 5)
- Senp3 (SUMO/sentrin specific peptidase 3)
- Helb (helicase (DNA) B)
- Zscan4c (zinc finger and SCAN domain containing 4C)
- Cgas (cyclic GMP-AMP synthase)
- Pias4 (protein inhibitor of activated STAT 4)
- Ubqln4 (ubiquilin 4)
- Polq (polymerase (DNA directed), theta)
- Shld3 (shieldin complex subunit 3)
- Terf2 (telomeric repeat binding factor 2)
- Parpbp (PARP1 binding protein)
- Fancb (Fanconi anemia, complementation group B)

GO term: negative regulation of DNA recombination
Any process that stops, prevents, or reduces the frequency, rate or extent of DNA recombination.
Identifier: GO:0045910
Synonyms: down regulation of DNA recombination; down-regulation of DNA recombination; downregulation of DNA recombination
Parent terms: is a regulation of DNA recombination; is a negative regulation of DNA metabolic process
Regulates: negatively regulates DNA recombination
Child terms with annotated genes: negative regulation of isotype switching (4); negative regulation of mitotic recombination (5); negative regulation of DNA recombination at telomere (3); negative regulation of double-strand break repair via homologous recombination (30)
